Organism: Homo sapiens
Source: Enrichr library GeDiPNet 2023
Set type: genes associated with a disease
Resource: http://gedipnet.bicnirrh.res.in/

Genes (10):
AGK, AGXT, CCL2, CCL5, GRHPR, HOGA1, IL6, NFKB1, PEX1, SLC26A1

Gene list: Hyperoxaluria
